# cellular response to peptide hormone stimulus

Organism: Gallus gallus
Source: Gene Ontology annotations
Aspect: biological process
Evidence codes: IBA biological aspect of ancestor; IEA electronic annotation

Any process that results in a change in state or activity of a cell (in terms of movement, secretion, enzyme production, gene expression, etc.) as a result of a peptide hormone stimulus. A peptide hormone is any of a class of peptides that are secreted into the blood stream and have endocrine functions in living animals.

Genes annotated directly (3):
- CAV1 (caveolin 1): involved in, IEA
- GPER1 (G protein-coupled estrogen receptor 1): involved in, IEA
- SRC (SRC proto-oncogene, non-receptor tyrosine kinase): involved in, IEA

Genes annotated directly: involved in, IBA (4):
CYP24A1 CYP11A1 CYP27C1 CYP27A1

Further genes annotated to more specific terms (110):
- TSHR (thyroid stimulating hormone receptor)
- GOT1 (glutamic-oxaloacetic transaminase 1)
- IRS4 (insulin receptor substrate 4)
- TBC1D4 (TBC1 domain family member 4)
- GRB10 (growth factor receptor bound protein 10)
- LOC107051846 (uncharacterized LOC107051846)
- IGF1 (insulin like growth factor 1)
- LPIN2 (lipin 2)
- PIK3AP1 (phosphoinositide-3-kinase adaptor protein 1)
- GRB2 (growth factor receptor bound protein 2)
- PARP1 (poly(ADP-ribose) polymerase 1)
- RAB31 (RAB31, member RAS oncogene family)
- APC (APC, WNT signaling pathway regulator)
- SOCS2 (suppressor of cytokine signaling 2)
- RARA (retinoic acid receptor alpha)
- PIK3R1 (phosphoinositide-3-kinase regulatory subunit 1)
- LHCGR (luteinizing hormone/choriogonadotropin receptor)
- AHCYL1 (adenosylhomocysteinase like 1)
- ENPP1 (ectonucleotide pyrophosphatase/phosphodiesterase 1)
- AGTRAP (angiotensin II receptor associated protein)
- INHBB (inhibin beta B subunit)
- FER (fer (fps/fes related) tyrosine kinase)
- TYK2 (tyrosine kinase 2)
- AGTR1 (angiotensin II receptor type 1)
- PIK3R3 (phosphoinositide-3-kinase regulatory subunit 3)
- HDAC9 (histone deacetylase 9)
- A0A8V0XX09
- MAPK3 (mitogen-activated protein kinase 3)
- PRKAR1A (protein kinase cAMP-dependent type I regulatory subunit alpha)
- CAV2 (caveolin 2)
- A0A8V0ZYL9
- FOXO4 (forkhead box O4)
- PCSK9 (proprotein convertase subtilisin/kexin type 9)
- GH (growth hormone)
- RPS6KB1 (ribosomal protein S6 kinase B1)
- GHR (growth hormone receptor)
- STAT6 (signal transducer and activator of transcription 6)
- KAT2B (lysine acetyltransferase 2B)
- C2CD5 (C2 calcium dependent domain containing 5)
- A0A8V0YJ50
- AGT (angiotensinogen)
- ACTN2 (actinin alpha 2)
- A0A8V0ZS15
- PRKCZ (protein kinase C zeta)
- E1BVU0
- PLA2G5 (phospholipase A2 group V)
- MYO5A (myosin VA)
- HRAS (HRas proto-oncogene, GTPase)
- GCG (glucagon)
- FOXO1 (forkhead box O1)
- RAB10 (RAB10, member RAS oncogene family)
- EPRS (glutamyl-prolyl-tRNA synthetase)
- INPP5K (inositol polyphosphate-5-phosphatase K)
- CPEB2 (cytoplasmic polyadenylation element binding protein 2)
- NR4A3 (nuclear receptor subfamily 4 group A member 3)
- INSIG1 (insulin induced gene 1)
- SHC1 (SHC adaptor protein 1)
- RHOQ (ras homolog family member Q)
- SOS2 (SOS Ras/Rho guanine nucleotide exchange factor 2)
- STAT5A (signal transducer and activator of transcription 5A)
- SYAP1 (synapse associated protein 1)
- PRKCI (protein kinase C iota)
- PIK3R2 (phosphoinositide-3-kinase regulatory subunit 2)
- TUSC5 (tumor suppressor candidate 5)
- POU4F2 (POU class 4 homeobox 2)
- ZDHHC7 (zinc finger DHHC-type containing 7)
- STAT3 (signal transducer and activator of transcription 3)
- BGLAP (bone gamma-carboxyglutamate protein)
- NFKB1 (nuclear factor kappa B subunit 1)
- DNAI1 (dynein axonemal intermediate chain 1)
- PRKDC (protein kinase, DNA-activated, catalytic polypeptide)
- DENND4C (DENN domain containing 4C)
- LOC772096 (glucagon receptor-like)
- LPIN1 (lipin 1)
- OTOP1 (otopetrin 1)
- MMP2 (matrix metallopeptidase 2)
- JAK1 (Janus kinase 1)
- CAPN10 (calpain 10)
- JAK2 (Janus kinase 2)
- PCK1 (phosphoenolpyruvate carboxykinase 1)
- A0A8V0X5D3
- CRHBP (corticotropin releasing hormone binding protein)
- LOC101750560 (uncharacterized LOC101750560)
- BCAR3 (BCAR3 adaptor protein, NSP family member)
- INSR (insulin receptor)
- PKLR (pyruvate kinase, liver and RBC)
- MAPKAP1 (mitogen-activated protein kinase associated protein 1)
- GNRHR
- RAF1 (Raf-1 proto-oncogene, serine/threonine kinase)
- CRHR2 (corticotropin releasing hormone receptor 2)
- STXBP4 (syntaxin binding protein 4)
- INSRR (insulin receptor related receptor)
- RB1 (RB transcriptional corepressor 1)
- SOCS7 (suppressor of cytokine signaling 7)
- INSIG2 (insulin induced gene 2)
- IGF1R (insulin like growth factor 1 receptor)
- JAK3 (Janus kinase 3)
- SLC25A33 (solute carrier family 25 member 33)
- NR4A1 (nuclear receptor subfamily 4 group A member 1)
- PCK2 (phosphoenolpyruvate carboxykinase 2, mitochondrial)
- IGF2 (insulin like growth factor 2)
- PDK4 (pyruvate dehydrogenase kinase 4)
- CRHR1 (corticotropin releasing hormone receptor 1)
- AGTR2 (angiotensin II receptor type 2)
- SLC30A10 (solute carrier family 30 member 10)
- GCGR (glucagon receptor)
- GPLD1 (glycosylphosphatidylinositol specific phospholipase D1)
- NR3C1 (nuclear receptor subfamily 3 group C member 1)
- MTOR (mechanistic target of rapamycin)
- GRB14 (growth factor receptor bound protein 14)

Identifier: GO:0071375
Synonyms: cellular response to polypeptide hormone stimulus
Parent terms: is a cellular response to hormone stimulus; is a response to peptide hormone; is a cellular response to nitrogen compound; is a cellular response to oxygen-containing compound
Child terms with annotated genes: cellular response to insulin stimulus (73); cellular response to luteinizing hormone stimulus (1); cellular response to corticotropin-releasing hormone stimulus (7); cellular response to glucagon stimulus (5); cellular response to growth hormone stimulus (12); cellular response to gonadotropin-releasing hormone (2); cellular response to angiotensin (12); cellular response to thyrotropin-releasing hormone (1); cellular response to insulin-like growth factor stimulus (3)
